microRNA set: very long-chain fatty acid-CoA ligase activity (GO:0031957)
Species: Homo sapiens
Database: miEAA, GO Annotations indirect mature

microRNAs (126):
hsa-let-7b-5p, hsa-miR-106a-5p, hsa-miR-106b-5p, hsa-miR-125b-2-3p, hsa-miR-129-5p, hsa-miR-1290, hsa-miR-1298-5p, hsa-miR-130a-3p, hsa-miR-130b-3p, hsa-miR-132-3p, hsa-miR-142-3p, hsa-miR-144-3p, hsa-miR-144-5p, hsa-miR-155-5p, hsa-miR-16-1-3p, hsa-miR-17-5p, hsa-miR-1827, hsa-miR-186-5p, hsa-miR-190a-3p, hsa-miR-1910-3p, hsa-miR-192-5p, hsa-miR-19a-3p, hsa-miR-19b-3p, hsa-miR-200b-3p, hsa-miR-200c-3p,
hsa-miR-204-5p, hsa-miR-205-5p, hsa-miR-20a-5p, hsa-miR-20b-5p, hsa-miR-211-5p, hsa-miR-212-3p, hsa-miR-215-5p, hsa-miR-2467-3p, hsa-miR-26a-1-3p, hsa-miR-301a-3p, hsa-miR-301b-3p, hsa-miR-30a-5p, hsa-miR-3160-3p, hsa-miR-3163, hsa-miR-3183, hsa-miR-3184-3p, hsa-miR-33a-5p, hsa-miR-33b-5p, hsa-miR-34a-5p, hsa-miR-3612, hsa-miR-3658, hsa-miR-3662, hsa-miR-3666, hsa-miR-3667-3p, hsa-miR-3680-3p,
hsa-miR-369-3p, hsa-miR-374a-5p, hsa-miR-374b-3p, hsa-miR-374b-5p, hsa-miR-375-3p, hsa-miR-377-5p, hsa-miR-378a-3p, hsa-miR-3908, hsa-miR-3942-5p, hsa-miR-410-3p, hsa-miR-4257, hsa-miR-4287, hsa-miR-429, hsa-miR-4295, hsa-miR-4421, hsa-miR-4446-5p, hsa-miR-4450, hsa-miR-4457, hsa-miR-4469, hsa-miR-4477a, hsa-miR-448, hsa-miR-4487, hsa-miR-450b-5p, hsa-miR-454-3p, hsa-miR-4685-3p,
hsa-miR-4695-5p, hsa-miR-4703-5p, hsa-miR-4710, hsa-miR-4723-3p, hsa-miR-4755-5p, hsa-miR-4766-3p, hsa-miR-4789-3p, hsa-miR-5006-3p, hsa-miR-5011-5p, hsa-miR-507, hsa-miR-513b-5p, hsa-miR-518a-5p, hsa-miR-519a-3p, hsa-miR-519b-3p, hsa-miR-519c-3p, hsa-miR-519d-3p, hsa-miR-526b-3p, hsa-miR-527, hsa-miR-548az-5p, hsa-miR-548t-5p, hsa-miR-557, hsa-miR-558, hsa-miR-5692b, hsa-miR-5692c, hsa-miR-5699-3p,
hsa-miR-578, hsa-miR-580-5p, hsa-miR-586, hsa-miR-6086, hsa-miR-619-5p, hsa-miR-623, hsa-miR-650, hsa-miR-6506-5p, hsa-miR-6507-5p, hsa-miR-6511a-5p, hsa-miR-665, hsa-miR-6740-3p, hsa-miR-6748-3p, hsa-miR-6769b-3p, hsa-miR-6780a-3p, hsa-miR-6832-3p, hsa-miR-6840-3p, hsa-miR-6867-3p, hsa-miR-6881-3p, hsa-miR-7111-3p, hsa-miR-7113-3p, hsa-miR-7152-5p, hsa-miR-7855-5p, hsa-miR-8084, hsa-miR-8485,
hsa-miR-93-5p
